Organism: Aspergillus nidulans FGSC A4
Source: Gene Ontology annotations
Aspect: molecular function
Evidence codes: IBA biological aspect of ancestor

Genes annotated directly (1):
- ANIA_03147 (GLTP domain-containing protein): enables, IBA

GO term: ceramide 1-phosphate transfer activity
Removes a ceramide 1-phosphate from a membrane or a monolayer lipid particle, transports it through the aqueous phase while protected in a hydrophobic pocket, and brings it to an acceptor membrane or lipid particle.
Identifier: GO:1902388
Synonyms: ceramide 1-phosphate carrier activity
Parent terms: is a phospholipid transfer activity; is a ceramide transfer activity
